Organism: Bos taurus
Source: Gene Ontology annotations
Aspect: biological process
Evidence codes: IBA biological aspect of ancestor; IEA electronic annotation

Genes annotated directly (2):
- IL12A (interleukin 12A): involved in, IBA
- IL12B (interleukin 12B): involved in, IBA; IEA

Genes annotated directly: involved in, IEA (4):
- IL12RB1 (interleukin 12 receptor subunit beta 1)
- IL12RB2 (interleukin 12 receptor subunit beta 2)
- TYK2 (tyrosine kinase 2)
- JAK2 (Janus kinase 2)

GO term: interleukin-12-mediated signaling pathway
The series of molecular signals initiated by interleukin-12 binding to its receptor on the surface of a target cell, and ending with the regulation of a downstream cellular process, e.g. transcription.
Identifier: GO:0035722
Synonyms: IL-12-mediated signaling pathway; interleukin-12-mediated signalling pathway
Parent terms: is a cytokine-mediated signaling pathway; part of cellular response to interleukin-12
